GO0000413 protein peptidyl prolyl isomerization
Mus musculus, miEAA, miRWalk GO mature

microRNAs (11):
- mmu-miR-34b-5p
- mmu-miR-324-3p
- mmu-miR-181a-5p
- mmu-miR-26a-5p
- mmu-miR-15a-5p
- mmu-miR-17-5p
- mmu-miR-301b-3p
- mmu-miR-24-3p
- mmu-miR-425-5p
- mmu-miR-149-5p
- mmu-miR-19b-3p
